Organism: Homo sapiens
Source: Harmonizome dataset COSMIC Cell Line Gene CNV Profiles
Set type: cell line
Association: gene-cell line associations by copy number variation of gene across cell lines
Measurement: copy number variation by microarray

Low copy number (2):
SPEN, SPEN-AS1

Gene set: NCI-H292
Mucoepidermoid human lung carcinoma cell line; established from a black female 32 years old; Morphology: epithelial. (BRENDA Tissue and Enzyme Source Ontology, BTO_0002418)
